Organism: Danio rerio
Source: Gene Ontology annotations
Aspect: biological process
Evidence codes: IGI genetic interaction; IMP mutant phenotype

Genes annotated directly (11):
- dchs1b (dachsous cadherin-related 1b): acts upstream of or within, IMP PMID:26258302
- rhoua (ras homolog family member Ua): acts upstream of or within, IMP PMID:24607366
- tbx2b (T-box transcription factor 2b): acts upstream of or within, IGI with ZFIN:ZDB-GENO-161014-2 PMID:27343557
- nppa (natriuretic peptide A): acts upstream of or within, IGI with ZFIN:ZDB-GENO-190118-2 PMID:29752386
- adcy2a (adenylate cyclase 2a): acts upstream of or within, IMP PMID:32859249
- nppb (natriuretic peptide B): acts upstream of or within, IGI with ZFIN:ZDB-GENO-190118-2 PMID:29752386
- med10 (mediator complex subunit 10): acts upstream of or within, IGI with tbx2b, ZFIN:ZDB-GENO-161014-2 PMID:27343557; IGI with ZFIN:ZDB-GENO-161014-11, ZFIN:ZDB-MRPHLNO-161005-3 PMID:27343557; IMP PMID:27343557
- tbx5a (T-box transcription factor 5a): acts upstream of or within, IGI with kctd10 PMID:24430697
- mmd (monocyte to macrophage differentiation-associated): acts upstream of or within, IMP PMID:22814753
- plcb2 (phospholipase C, beta 2): acts upstream of or within, IMP PMID:32859249
- foxn4 (forkhead box N4): acts upstream of or within, IGI with ZFIN:ZDB-GENO-161014-11, ZFIN:ZDB-MRPHLNO-161005-3 PMID:27343557 | involved in, IMP PMID:18347092

Further genes annotated to more specific terms (2):
- pou6f1 (POU class 6 homeobox 1)
- rangrf (RAN guanine nucleotide release factor)

GO term: atrioventricular canal development
The progression of the atrioventricular canal over time, from its formation to the mature structure. The atrioventricular canal is the part of the heart connecting the atrium to the cardiac ventricle.
Identifier: GO:0036302
Parent terms: is a animal gross anatomical part developmental process; part of heart development
Child terms with annotated genes: atrioventricular canal morphogenesis (2)
